Gene set: lifr
Organism: Homo sapiens
Source: Harmonizome dataset GeneRIF Biological Term Annotations
Set type: biological term
Association: gene-biological term associations from literature-supported statements describing functions of genes
Measurement: association by literature curation
leukemia inhibitory factor receptor alpha. This gene encodes a protein that belongs to the type I cytokine receptor family. This protein combines with a high-affinity converter subunit, gp130, to form a receptor complex that mediates the action of the leukemia inhibitory factor, a polyfunctional cytokine that is involved in cellular differentiation, proliferation and survival in the adult and the embryo. Mutations in this gene cause Schwartz-Jampel syndrome type 2, a disease belonging to the group of the bent-bone dysplasias. A translocation that involves the promoter of this gene, t(5;8)(p13;q12) with the pleiomorphic adenoma gene 1, is associated with salivary gland pleiomorphic adenoma, a common type of benign epithelial tumor of the salivary gland. Multiple splice variants encoding the same protein have been found for this gene. [provided by RefSeq, Jul 2008] (NCBI Entrez Gene Database, 3977)

Genes (9):
- ANXA11 (annexin A11)
- CNTF (ciliary neurotrophic factor)
- CNTFR (ciliary neurotrophic factor receptor)
- CXCL12 (C-X-C motif chemokine ligand 12)
- HGF (hepatocyte growth factor)
- IL6R (interleukin 6 receptor)
- IL6ST (interleukin 6 cytokine family signal transducer)
- LIF (LIF interleukin 6 family cytokine)
- LIFR (LIF receptor subunit alpha)
